microRNA set: regulation of protein localization to cell-cell junction (GO:0150106)
Species: Homo sapiens
Database: miEAA, GO Annotations indirect mature

microRNAs (16):
hsa-miR-603, hsa-miR-19b-3p, hsa-miR-1229-3p, hsa-miR-877-3p, hsa-miR-507, hsa-miR-3529-3p, hsa-miR-192-3p, hsa-miR-3646, hsa-miR-26b-5p, hsa-miR-216b-3p, hsa-miR-4480, hsa-miR-19a-3p, hsa-miR-298, hsa-miR-557, hsa-miR-8064, hsa-miR-615-3p
